# pyramidal neuron migration to cerebral cortex

Organism: Gallus gallus
Source: Gene Ontology annotations
Aspect: biological process
Evidence codes: IEA electronic annotation

The migration of a pyramidal neuron precursor from the ventricular zone to the correct layer of the cerebral cortex.

Genes annotated directly (1):
- ZMIZ1 (zinc finger MIZ-type containing 1): involved in, IEA

Identifier: GO:0021852
Parent terms: is a cerebral cortex radial glia-guided migration; is a radial glia-guided pyramidal neuron migration; part of pyramidal neuron development
